cellular response to copper ion starvation
Arabidopsis thaliana, Gene Ontology annotations

Any process that results in a change in state or activity of a cell (in terms of movement, secretion, enzyme production, gene expression, etc.) as a result of deprivation of copper ions.

Identifier: GO:0035874
Synonyms: cellular response to copper starvation
Parent terms: is a cellular response to starvation; is a response to copper ion starvation
Aspect: biological process
Evidence codes: IMP mutant phenotype

Genes annotated directly (2):
- AT1G55460 (DNA/RNA-binding protein Kin17, conserved region): involved in, IMP PMID:24335506
- SPL7 (squamosa promoter binding protein-like 7): involved in, IMP PMID:24335506
